Cavernous lymphangioma
Homo sapiens, Enrichr library Rare Diseases GeneRIF ARCHS4 Predictions

Set type: genes associated with a disease
Resource: https://www.ncbi.nlm.nih.gov/gene/about-generif

Genes (200):
CKAP4 FLT1 CDC42BPB PLOD2 DOCK1 SPARC CAPN2 NID2 EFEMP2 ARHGAP31 PXDN CALCRL WDR1 ARHGEF17 FBN1 COL18A1 LTBP2 ADGRL4 BCL6B DYSF TRAM2 MMP14 COL6A2 CAVIN1 FKBP10
ADAM9 ENG TRIO SH3BP4 OSMR PTPRB VCL GJA4 ADGRF5 CHPF2 TPM4 ACVRL1 SETD7 TAOK2 GNAI2 CALU ABLIM3 RPS6KA2 TLN1 TGFBR2 NOTCH4 NRP1 KIF5B PPM1F PCDH12
MSN ROBO4 PARVA SYDE1 FN1 EHD2 EPAS1 SYNJ2 ZC3H7B NDST1 TEK TIMP2 SASH1 ITGB1 SMTN CDH5 ZDHHC5 AFAP1 ECSCR CRIM1 CD151 MRC2 GASK1B FRMD6 ECE1
ITGA5 LOXL2 FNDC3B MYH9 ANKRD52 JCAD APLN ARHGEF12 LYVE1 HDLBP EDN1 SLC12A4 DIPK2B PALM2AKAP2 EXT2 HSPG2 IGF2R BMPR2 PTPRM TM9SF3 RASIP1 LAMC1 HEG1 PLVAP ARHGAP29
SHC1 IGFBP4 UTRN GJA5 COL4A2 ELK3 UGGT1 EFEMP1 CDC50A KIRREL1 KIF1C ESM1 VWF CD93 ITGA2 AFAP1L1 ABL1 GNG12 RRBP1 PICALM HYAL2 NEK7 NFE2L1 CLEC14A THBS1
PLXND1 ADAMTSL1 BCAR1 MMRN2 CLIC4 RAB11FIP5 PLOD1 NTN4 PXDC1 APP SERPINH1 ARAP3 LAMB2 EFNB2 LAMB1 MAP4K4 ACTN1 LRP1 ANO6 EXT1 NID1 CAV1 ATP2B4 KIF13A EHD4
ACTR2 BLTP2 FGD5 LTBP1 FAM43A APLP2 PVR DOCK6 LAMA4 NIBAN2 ARHGEF15 ESAM FLNB CCND1 DCHS1 RAI14 AHNAK NT5E TACC1 SPTBN1 MCAM SEC14L1 CALR FZD4 DLL4
PEAR1 FSTL1 IL6ST UBE3C MYO1C TIE1 MYOF MPRIP COL4A1 BPNT2 DYNC1H1 FLNA TUBB6 AC255361.1 PDGFB MICAL2 DLC1 SEC61A1 RALB SOX18 CCN2 ISY1-RAB43 ADGRA2 TRIP12 LOX
